MSpapaapap
Caenorhabditis elegans, Alliance of Genome Resources curated wild-type expression

embryonic cell

Identifier: WBbt:0006418
Parent terms: is a apoptotic cell; is a embryonic cell

Genes expressed here (2):
- egl-18 (Putative transcription factor egl-18): (Nematoda Life Stage, in situ reporter) PMID:11532911
- elt-6 (Transcription factor elt-6): (Nematoda Life Stage, in situ reporter) PMID:11532911
